Organism: Homo sapiens
Source: Human Reference Atlas ASCT+B tables
Organ: allen brain
References: Bakken, Trygve E et al. 2021. “Comparative Cellular Analysis of Motor Cortex in Human, Marmoset and Mouse.” Nature 598 (7879): 111–19. https://doi.org/10.1038/s41586-021-03465-8.; https://doi.org/10.1038/s41586-021-03465-8

Gene markers (4):
FBXL7, FREM1, KIT, PRELID2

Cell type: Inh L1-6 LAMP5 AARD, allen brain
Located in: Primary motor cortex
